# LMO3 (LIM domain only 3)

Organism: Homo sapiens
Source: TFLink, small-scale evidence

Targets (3):
- ASCL1 (achaete-scute family bHLH transcription factor 1): inferred by curator [TRRUST]; PMID 29087512, 21573214
- GATD3 (glutamine amidotransferase class 1 domain containing 3): inferred by curator [TRRUST]; PMID 29087512, 21573214
- HES1 (hes family bHLH transcription factor 1): inferred by curator [TRRUST]; PMID 29087512, 21573214
